SLC24A5 (Homo sapiens): relations recorded in MSigDB transcription factor motif sets

SLC24A5 has its expression controlled by GATA1; SREBF1.